# carnitine-CoA ligase activity

Organism: Escherichia coli K-12
Source: Gene Ontology annotations
Aspect: molecular function
Evidence codes: IBA biological aspect of ancestor; IDA direct assay; IEA electronic annotation

Catalysis of the reaction: D-carnitine + CoA + ATP = AMP + diphosphate + D-carnitinyl-CoA.

Genes annotated directly (1):
- caiC (carnitine--CoA ligase): enables, IDA PMID:18266698; IEA; IBA

Identifier: GO:0051108
Synonyms: carnitine synthetase activity
Parent terms: is a CoA-ligase activity
